cilium disassembly
Sus scrofa, Gene Ontology annotations

A cellular process that results in the breakdown of a cilium.

Identifier: GO:0061523
Synonyms: cilium resorption
Parent terms: is a cilium organization; is a organelle disassembly
Child terms with annotated genes: axonemal microtubule depolymerization (1)
Aspect: biological process
Evidence codes: IEA electronic annotation; ISS sequence or structural similarity

Genes annotated directly (4):
- AURKA (aurora kinase A): involved in, ISS
- CCDC66 (coiled-coil domain containing 66): involved in, IEA
- HDAC6 (histone deacetylase 6): involved in, IEA
- RRP7A (ribosomal RNA processing 7 homolog A): involved in, IEA

Further genes annotated to more specific terms (1):
KIF19
